GO term: acetate kinase activity
Species: Escherichia coli K-12
Database: Gene Ontology annotations
Description: Catalysis of the reaction: ATP + acetate = ADP + acetyl phosphate.
Identifier: GO:0008776
Parent terms: is a kinase activity; is a phosphotransferase activity, carboxyl group as acceptor
Aspect: molecular function
Evidence codes: EXP inferred from experiment; IBA biological aspect of ancestor; IDA direct assay; IEA electronic annotation; ISS sequence or structural similarity

Genes annotated directly (5):
- eutQ (putative ethanolamine utilization acetate kinase EutQ): enables, IEA; ISS
- tdcD (propionate kinase): enables, IDA PMID:9484901; IBA
- eutP (putative ethanolamine utilization acetate kinase EutP): enables, IEA; ISS
- purT (phosphoribosylglycinamide formyltransferase 2): enables, IDA PMID:8117714; EXP PMID:9184151; IEA
- ackA (acetate kinase): enables, IDA PMID:2536666; IEA; IBA
